Organism: Homo sapiens
Source: Enrichr library Rare Diseases AutoRIF ARCHS4 Predictions
Set type: genes associated with a disease
Resource: https://amp.pharm.mssm.edu/geneshot/

Genes (200):
ACSL1, ADA2, ADAM8, ADGRE2, ADORA2A, ADPRH, AMPD3, ANXA11, AOAH, APOBR, APOL3, APOL6, ARAP1, ARHGAP27, ARHGAP30, ARHGAP4, ARHGAP45, ARID5A, ARPC1B, ARRB2, BCL3, C1QC, C3AR1, CASP4, CCR1,
CCR5, CCRL2, CD274, CD4, CD40, CD48, CD53, CD68, CEBPB, CMPK2, CORO1A, CSK, CTSH, CTSS, CTSZ, CYBA, CYTH1, CYTH4, DHX58, DOCK2, DTX3L, EFHD2, EHBP1L1, EHD1, ELF4,
EMILIN2, EPSTI1, FCGRT, FMNL1, GAK, GBP1, GBP2, GBP4, GMIP, GPR132, GPR84, GPSM3, GRN, HCK, HCLS1, HELZ2, HLA-A, HLA-B, HLA-DRB1, HLA-E, ICAM1, IFI30, IFI35, IFIH1, IFNGR2,
IL10RA, IL1RN, IL4R, IRF1, IRF5, IRF7, IRF9, ISG20, ITGAX, KCNQ1, KLF13, LAP3, LAPTM5, LCP1, LCP2, LGALS9, LILRB1, LILRB2, LILRB3, LILRB4, LITAF, LSP1, LYN, MAN2B1, MAPKAPK2,
MGAT1, MMP19, MOB3C, MPEG1, MVP, MX2, MYD88, MYO1G, MYO9B, NCF1, NCF2, NCKAP1L, NFKB1, NFKB2, NFKBIE, NINJ1, NLRC5, NOD2, OAS1, OAS2, OASL, OGFR, OSCAR, PARP10, PARP12,
PARP14, PFKFB3, PIK3AP1, PIK3R5, PILRA, PIM3, PLAUR, PLEKHO1, PLEKHO2, PML, PPM1M, PPP1R18, PRKCD, PSAP, PTPN6, RAC2, RAPGEF1, RASSF5, RELB, RHOG, RIN3, RNF19B, RPS6KA1, RUNX3, SBNO2,
SECTM1, SH3BP1, SHFL, SIGLEC1, SIGLEC9, SIRPA, SLAMF1, SLAMF7, SLC15A3, SLC43A2, SMAP2, SOCS1, SPI1, SQOR, STAT5A, STAT6, STK40, STX11, STXBP2, SUN2, SUSD6, TAP1, TCIRG1, TEP1, TFEB,
TGFB1, THEMIS2, TICAM1, TLR2, TLR8, TMBIM1, TMEM127, TNFAIP2, TNFAIP8, TNFRSF14, TNFRSF1B, TNFSF10, TNIP1, TOM1, TRAF1, TRIM25, TYMP, TYROBP, UNC93B1, VASP, VAV1, WAS, WIPF1, ZC3H12A, ZNFX1

Gene list: Late acute graft versus host disease
